carboxyl- or carbamoyltransferase activity
Sus scrofa, Gene Ontology annotations

Catalysis of the transfer of a carboxyl- or carbamoyl group from one compound (donor) to another (acceptor).

Identifier: GO:0016743
Synonyms: carboxyl- and carbamoyltransferase activity
Parent terms: is a transferase activity, transferring one-carbon groups
Child terms with annotated genes: aspartate carbamoyltransferase activity (1); ornithine carbamoyltransferase activity (1)
Aspect: molecular function
Evidence codes: IEA electronic annotation

Genes annotated directly (2):
- CAD (carbamoyl-phosphate synthetase 2, aspartate transcarbamylase, and dihydroorotase): enables, IEA
- OTC (ornithine transcarbamylase): enables, IEA
